PMC2652645__F1a
Homo sapiens, Harmonizome dataset PFOCR Pathway Figure Associations 2023

Detailed qualitative dynamic knowledge representation using a BioNetGen model of TLR-4 signaling and preconditioning (Pathway Figure Optical Character Recognition, )

Study: PMC2652645
Link: https://pfocr.wikipathways.org/figures/PMC2652645__F1a.html
Set type: pathway

Genes (9):
- CD14 (CD14 molecule)
- IRAK1 (interleukin 1 receptor associated kinase 1)
- IRAK4 (interleukin 1 receptor associated kinase 4)
- MAL (mal, T cell differentiation protein (MAL blood group))
- MYD88 (MYD88 innate immune signal transduction adaptor)
- RP1 (RP1 axonemal microtubule associated)
- TLR4 (toll like receptor 4)
- TNF (tumor necrosis factor)
- TRAF6 (TNF receptor associated factor 6)
